Organism: Xenopus tropicalis
Source: Alliance of Genome Resources disease annotations
Evidence codes: IEA electronic annotation

Associated genes (2):
- mthfr (methylenetetrahydrofolate reductase (NAD(P)H)): implicated via orthology, IEA based on MTHFR (Hsa)
- edn1 (endothelin 1): marker via orthology, IEA based on Edn1 (Rno)

Further genes annotated to more specific terms (2):
- cd40 (CD40 molecule, TNF receptor superfamily member 5)
- sod1 (superoxide dismutase 1)

Disease: renal artery disease
Pathological processes in any of the renal blood vessels
Identifier: DOID:2388
Synonyms: renal vascular disease; renal vascular diseases; renal vascular disorder; vascular disorder of kidney
Parent terms: is a artery disease; is a peripheral vascular disease; is a kidney disease
Child terms with annotated genes: renal artery obstruction (2)
